PRRX2 (paired related homeobox 2)
Homo sapiens, ChEA3 tissue library, lymphatic

Content: genes co-expressed with the factor in samples of this tissue

Co-expressed genes (300):
TPBG, DNALI1, PLEKHA4, PDLIM4, S100A13, HOXC6, HOXC8, KANK2, FBLN2, RAB34, F3, LAPTM4A, MEIS3P1, HOXC9, BCL2L2, ECM1, PTGES, CYP4Z1, IGFBP6, CRTAP, TEAD3, MRAS, MARVELD1, HMGCLL1, MEIS3P2,
TEAD1, OLFML3, HR, MMP28, MFAP5, CERCAM, PPL, SLC66A1LP, MT2A, PPP2CB, SOD3, PPIC, NFIX, EFEMP2, CDC42EP4, RAB13, TCEAL7, TIMP2, HSPB2, TPM2, LGALS3BP, CAVIN3, SNAP25, DZIP1, EMP1,
DEPP1, FIBCD1, GLT8D2, BTC, FGFR1, PLAAT1, REM1, COPZ2, RRAD, HOXC5, PDLIM7, PARVA, RBPMS, PCOLCE, PYGB, LDLR, DOK5, NBL1, HTR7, MITF, NRSN2, BOC, SOCS3, PFN2, TGFB3,
SYNDIG1, SH3PXD2B, MLF1, SFRP1, IER3, TPPP3, BOD1, MXRA8, TRIB1, TRPC1, DDR2, SCARA5, CPE, CD63, C1orf226, NCS1, TRPC4, RND3, CDKN2B, MFAP4, RP11-834C11.12, LGALS3, LHFPL6, PLCD3, CFD,
EPS8, DVL3, PHF13, PMP22, ZCCHC24, CST3, APCDD1L, STRA6, SNAI2, FZD1, MAP3K6, NLGN2, RP11-309L24.6, CCN3, IL36R, BMP1, EN1, PLA2G5, KIAA1755, TIMP1, THY1, PRR16, KCNK15, C1QTNF2, ISLR,
CCDC3, C16orf89, CRYAB, TCEAL3, PLPP3, KIF13A, HSPB2-C11orf52, FSTL3, ECM2, HOXC10, DNAJB5, CDC50B, SYDE1, POGLUT3, RAB23, CCN5, DPT, DBNDD2, DPYSL3, CTSK, CYBRD1, PCDHGC3, LUM, TMOD1, COL6A2,
KLF4, PHYHIP, RAB1A, PLAC9, SDC2, C1GALT1C1L, EGR1, SGCB, PI16, NUMBL, DMRT3, HNMT, RRAS, CLEC11A, SMOC2, PODN, DSTN, CH25H, GINM1, RRAGA, APCDD1, FZD2, MGP, TPD52L1, IGFBP5,
FHL2, CSRP1, HSPB8, TCEAL4, PCDHB6, GPR156, SELENOM, ADAMTS3, LRRC17, KIRREL1, NGRN, SHOX2, FAM180B, FOXL1, FBLN7, LIMA1, GADD45A, LTBP3, TWIST1, CRLF1, CNRIP1, SOX15, TMEM47, RAC1, PDLIM3,
PRKAA2, CYGB, HIGD1AP11, FZD7, FOXC2, PRELP, PIGT, WLS, ATP2A2, AQP1, NFIL3, PLAUR, SCARA3, FBLIM1, MYOC, THBD, OGN, COL1A2, CD248, SELP, CD276, ELOVL3, CXCL14, CXCL2, TPM1,
ERRFI1, ANGPTL5, PCOLCE2, ITGB5, COL6A1, IRX5, RSPO3, C1orf198, PAMR1, LMX1A, RIPPLY2, ACKR3, KITLG, WI2-1896O14.1, GSC, TENT5B, PCDHGC5, PKD2, C11orf96, SGCE, SHC1, SPRY4, OMD, TNFRSF1A, TWIST2,
MEDAG, PROS1, OSR2, RP11-481H12.1, C1QTNF1, MEIS3, MAPK7, PLA1A, FERMT2, FMOD, PNMA1, CCDC89, PCDHB7, WDR45B, DYNLT5, TGFB1I1, ZNF503, FKBP10, MMP2, ID4, CCDC8, AEBP1, RAMP2, XG, CPXM2,
MAGED1, SGCD, PDLIM1, PPDPF, DLC1, FXYD1, OSR1, GAS1, COL25A1, MRC2, AC013461.1, RTN4RL1, OSBPL1A, AOX1, POMGNT2, MT1M, PDZRN3, ITGA3, PID1, KLF9, HSPB7, RGS7BP, PALM, TMEM59L, MAOB
